# regulation of neurofibrillary tangle assembly

Organism: Canis lupus familiaris
Source: Gene Ontology annotations
Aspect: biological process
Evidence codes: IEA electronic annotation

Any process that modulates the frequency, rate or extent of neurofibrillary tangle assembly.

Genes annotated directly (1):
- DYRK1A (dual specificity tyrosine phosphorylation regulated kinase 1A): involved in, IEA

Further genes annotated to more specific terms (2):
- CLU (clusterin)
- SORL1 (sortilin related receptor 1)

Identifier: GO:1902996
Synonyms: regulation of neurofibrillary tangle formation
Parent terms: is a regulation of inclusion body assembly
Regulates: regulates neurofibrillary tangle assembly
Child terms with annotated genes: negative regulation of neurofibrillary tangle assembly (1); positive regulation of neurofibrillary tangle assembly (1)
